DICUMAROL
Homo sapiens, Harmonizome dataset DGIdb Drug Targets 2026

Link: https://dgidb.org/results?searchType=drug&searchTerms=DICUMAROL
Set type: drug
Association: protein-drug associations by data aggregation and curation
Measurement: association by data aggregation

Genes (7):
- VKORC1 (vitamin K epoxide reductase complex subunit 1)
- GSTM1 (glutathione S-transferase mu 1)
- NQO1 (NAD(P)H quinone dehydrogenase 1)
- CDKN1A (cyclin dependent kinase inhibitor 1A)
- NFE2L2 (NFE2 like bZIP transcription factor 2)
- ALDH1A1 (aldehyde dehydrogenase 1 family member A1)
- CYP2C9 (cytochrome P450 family 2 subfamily C member 9)
